Organism: Homo sapiens
Source: Harmonizome dataset HMDB Metabolites of Enzymes
Set type: metabolite
Association: protein-metabolite associations by manual literature curation
Measurement: association by literature curation

Genes (39):
PIGZ, CD1D, GLTP, PIGF, PLEKHA8, PIGB, GPAA1, PIGM, PIGK, NPC2, GBGT1, B3GNT5, PIGN, CD1E, PLEKHA8P1, PIGC, PIGX, PIGP, GBA2, GLTPD2, PIGT, PIGG, CD1C, PIGS, PIGQ,
PIGO, B3GALT5, PIGA, CD1A, GM2A, PIGH, PIGY, PIGV, PIGU, CD1B, PIGL, PIGW, CPTP, LBP

Gene set: Ganglioside GD3 (d18:0/26:0)
Link: http://www.hmdb.ca/metabolites/HMDB11869
